Organism: Schizosaccharomyces pombe
Source: PomBase single-locus phenotype annotations

Genes whose perturbation gives this phenotype (2):
- cdc15 (F-BAR domain protein Cdc15): cdc15-3A (amino_acid_mutation, Not assayed or wild type, Western blot assay) PMID:33357436
- opy1 (protein opy1): opy1(aa1-128) (partial_amino_acid_deletion, Not assayed or wild type, microscopy) PMID:33172987

Phenotype: normal membrane lipid binding
A molecular function phenotype in which occurrence of binding to a lipid in a membrane by a gene product (usually a protein) in a mutant is normal (i.e. indistinguishable from wild type).
Identifier: FYPO:0007528
Synonyms: normal binding to lipid in membrane
Parent terms: is a normal lipid binding
